OCUM-1
Homo sapiens, Harmonizome dataset COSMIC Cell Line Gene Mutation Profiles

cell line derived from stomach (Cancer Cell Line Encyclopedia)

Set type: cell line
Association: gene-cell line associations by mutation of gene in cell line
Measurement: gene mutation by data aggregation

Genes (504):
A2M, ABCA13, ABCA7, ABCB6, ABCC11, ACTG1, ADAM7, ADAMTS15, ADAMTS5, ADAMTS7, ADCK2, ADGRA2, AEBP1, AFF3, AGPAT5, AGRN, AKAP11, AKAP9, AKR1C8, ALDH16A1, ALDH3B2, ALPK3, AMHR2, AMOTL1, ANGEL1,
ANK2, ANKRD13C-DT, ANKRD36, ANKRD36C, ANKS3, AP2S1, APLP1, APP, ARAP2, ARAP3, ARFIP2, ARHGAP15, ARHGAP35, ARHGEF10, ARHGEF38, ARID1A, ARID1B, ARRDC5, ASIC3, ATP7A, ATP9A, BACH2, BAHCC1, BAIAP3, BBS10,
BCL10, BDKRB1, BLTP1, BMS1, C3, CACNA1H, CALU, CAMK2D, CAMKK1, CAPN15, CARF, CASKIN2, CASR, CCDC144A, CCDC160, CCDC18, CCDC86, CD1E, CD300LF, CDAN1, CDC16, CDH1, CDRT4, CELSR2, CEP135,
CFAP251, CFAP46, CFAP74, CGREF1, CHD1L, CHTF18, CNTNAP2, CNTROB, COL11A2, COL19A1, COL6A3, COQ6, CRACD, CRAT, CRIP2, CRNKL1, CTNNA3, CTNNB1, CTNS, CYB561A3, CYP24A1, CYTH3, DAAM2, DBH, DDX50,
DIDO1, DLEU1, DLX3, DMP1, DMXL2, DNAAF5, DNAH10, DNAH11, DNAH3, DNAH8, DNAJA3, DNAJC10, DNAJC12, DNMBP, DOCK11, DRAM1, DSE, DST, DTD1, ECH1, EEA1, EFCAB5, EHD4, EIF5A, ENPEP,
EPB41L1, EPS8L1, ERCC2, ERCC6, ESPN, EXOC3L4, EYS, F8, FAM171A2, FAM227A, FAM47B, FAM47C, FAT1, FBXO16, FBXO7, FCER2, FLG, FLNC, FREM2, FRMD6, FSIP2, FUT7, FZD9, GABRA2, GABRG2,
GALNT16, GATA3, GGA1, GGT2P, GLI3, GLUL, GPR148, GPR149, GPR37, GPRC6A, GRB2, GSDMD, GUCY2D, H1-1, H1-5, HCFC1, HEATR4, HERC1, HLA-C, HLX, HOXA5, HSP90B1, ICOSLG, IDO1, IER5,
IFT70A, IGFL4, IGSF1, IL17F, INHBA, INPP5J, IPO7, IPO9, IRAG2, ITGAX, ITIH2, ITPKB, ITPR2, JAG2, KANSL1, KCNA6, KCNAB2, KCNB2, KCNJ13, KCNK17, KIAA1671, KIAA1755, KIF1A, KIF26A, KIRREL2,
KLHDC4, KLHL2, KLHL32, KMT2C, KRABD1, KRT6A, KRT78, KRT8, KRT80, KRTAP10-6, KRTAP19-1, LAMA1, LAMB1, LARGE2, LCE2A, LELP1, LILRA6, LILRB3, LOXL1, LRIT3, LRP1B, LRRC14, LRRC47, LY6H, LYZL2,
MAGEB16, MAGEB6, MAN2B2, MAP1A, MAP2K1, MAP7D3, MAP9, MARCHF6, MARF1, MARS1, MEAK7, MED28, MINDY2, MLLT1, MMP17, MNS1, MSH2, MTIF2, MUC12, MUC16, MUC17, MUC4, MYEF2, MYH1, MYH4,
MYL4, MYO9A, MYOG, MYT1L, NACAD, NCAPD2, NCAPG2, NCBP1, NCKAP5, NCOA1, NCOA5, NEDD4, NELL2, NEU3, NEU4, NFKB2, NIN, NIPA2, NMUR2, NOC4L, NOL8, NPBWR2, NPY4R, NRP2, NSUN5P1,
NT5E, NTRK3, NUBPL, NUDT11, NUDT18, NUFIP1, NUP205, NUP210L, NXPE3, ODAD4, ODF4, OGG1, OLIG2, OLIG3, OMP, OR12D2, OR1I1, OR51H1, OR52E8, OR5H14, OR7E24, ORC1, PALB2, PAN2, PAN3,
PCDH15, PCDHA2, PCP2, PDE3B, PDIA6, PEG3, PGLYRP4, PHF21B, PHKG1, PI15, PJA2, PKD1, PKP2, PKP4, PLCL2, PLEKHM1, PLPP7, PMM1, PNPLA1, POLG, POLI, POLR2B, POM121C, PPIB, PPM1E,
PPP4R2, PPP4R4, PRAG1, PRAMEF1, PRAMEF11, PRICKLE1, PRODH, PROS1, PRPF38A, PRTG, PSD4, PSMA1, PTCHD3, PTGDR, PTK7, PTPN21, PTPRM, PTPRN2, PTPRO, PVRIG, PZP, QSER1, RADIL, RAP2B, RASAL3,
RASGEF1B, RBBP8, RBM10, REEP6, RELCH, RELN, RETSAT, RFFL, RIMBP3, RMDN2, RNF111, RPH3A, RPN1, RPS3, RPUSD2, RRBP1, RREB1, RYR2, SACS, SAGE1, SART1, SASH1, SBF2, SBK2, SCAMP2,
SCN4A, SCN5A, SDHA, SDK1, SEC14L1, SEC14L6, SERPINB12, SF3A2, SFXN1, SH3RF3, SIAE, SIK3, SKA2P1, SLC24A5, SLC27A1, SLC30A8, SLC36A1, SLC4A1, SLC5A5, SLCO3A1, SLFN13, SLIT3, SMC4, SMC6, SMOX,
SMPD3, SMTNL1, SORL1, SOX7, SPAG1, SPAG5, SPEF2, SPEG, SPEN, SPG11, SPMIP8, SPNS3, SPTAN1, SPTBN5, SREBF2, SRSF1, STEAP4, STON1, STON1-GTF2A1L, STX11, STX19, SUSD2, SVOPL, SWT1, SYNE2,
TANC2, TAS2R14, TBC1D31, TCAP, TCF20, TECPR1, TENM1, TEP1, TERT, TEX11, TEX15, TFG, TFRC, TGFBR2, TLL1, TMC5, TMEM102, TMEM108, TMEM132C, TMEM54, TMPRSS5, TNFRSF10B, TOE1, TOP1, TP53,
TP53BP1, TP53TG1, TPTE, TRIM33, TRIM37, TRIM7, TRMT1, TRPM1, TSPO, TSPOAP1, TSSK2, TTK, TTLL2, TTN, TULP4, UBQLN4, UNC13A, VARS1, VIRMA, VNN2, VPS18, VWF, WASHC5, WDR17, WDR90,
WNT16, WWC3, XYLT2, YBX1, ZC2HC1C, ZFHX3, ZFYVE16, ZIC4, ZIM2, ZNF222, ZNF253, ZNF268, ZNF319, ZNF335, ZNF418, ZNF492, ZNF528, ZNF536, ZNF570, ZNF592, ZNF646, ZNF713, ZNF716, ZNF75A, ZNF77,
ZNF776, ZNF808, ZSWIM2, ZSWIM5
